Organism: Homo sapiens
Source: Harmonizome dataset JASPAR Predicted Human Transcription Factor Targets 2025
Set type: transcription factor
Association: target gene-transcription factor associations predicted using known transcription factor binding site motifs
Measurement: association by computational motif search

Genes (2500):
H4C15, H3C7, H2AC11, AKR1C1, RUNDC3B, GYG2, ZKSCAN3, PRR20E, BPY2B, BPY2, PMPCB, SLC38A1, NLRP4, ANKRD20A1, CD163L1, FAM25G, SLC39A13-AS1, CRLF2, ARSH, NT5C1B-RDH14, CHGA, PTGFR, ETDC, XAGE1A, IL17F,
CTAGE8, ZBED1, DHRSX, TRIM49D2, TRMT9B, KLF18, LBP, COPS5, TMPRSS4, SPX, PRPS1L1, MPZ, RBM3, ZNF547, RNF7, SSU72L2, KRTAP4-5, SSBP1, PCDHA1, OR13C2, OR5L1, CLCA4, SMR3B, MYH15, RFPL4AL1,
CDH19, ANGEL1, SCYGR3, SLAMF9, SFTPA2, CLCA2, TRIM26, KRTAP4-8, GYPE, KRTAP2-3, OR10A6, MMP12, OR1J1, BBC3, CXCL10, FMO5, TMEM244, UBXN10, KRTAP6-1, MBOAT4, RNASE7, FMO3, IL36R, EMCN, DKK4,
ANKFN1, ACTBL2, KRTAP5-11, SPATA31H1, RGPD1, OR2C3, SSU72L1, SSU72L4, AMOTL1, SOCS4, OR2T6, RNF148, PCDHA6, KRTAP4-11, OR5B17, RFPL4A, TAS2R16, STAP1, TCF7L2, IQCF5, SMARCAL1, ZNF185, ACD, LRRC53, OR10A4,
OR5AN1, CSF2RA, FHL5, AKAP17A, SGK3, RNF212B, OR1M1, CRIPTO3, DLC1, FGB, HTR3A, NUP35, TREM1, MGAM, VXN, TEX13D, DIDO1, DEFB103A, H2AP, RGS18, PXDNL, MYO1B, PCDHA5, MPP7, ADRA1B,
FBF1, TAS2R39, PMEL, RBMS2, NANOS3, MRLN, PGAP1, OR51T1, SLC22A7, OR9I1, IL15, ASDURF, ARSF, CHURC1-FNTB, UBAP1L, CCDC54, DDX18, SUV39H1, OR5D16, DHX34, EMP1, RUNX1, ODAM, FASLG, KRTAP5-7,
OTUB2, CDCA4, REP15, OR14A2, RNASE1, TCP11L2, UGT2B4, FPGT-TNNI3K, TRIM51G, SLC10A2, OR6F1, SOD3, CYP3A7-CYP3A51P, GLIS3, CFAP73, TMEM247, CABP5, PDCD1LG2, IQCF1, ZC2HC1B, UGT2B28, OR56A5, ERP27, CLDN14, GET1,
GPR85, OR13C5, VIT, KLC3, NOX3, BBOX1, ADGRL3, OR5W2, UBA5, SCYGR2, CAPZA3, PLCZ1, GZMB, OARD1, JADE1, TMPRSS11E, POLR1B, STOML3, OR51A2, MMP13, OR2B3, PTRH2, TAS2R19, OR56B1, EYA1,
PRAMEF11, ATF7IP2, TMEM252, GPAM, CYP3A5, MOGAT1, HYAL4, RNF133, GJD4, VASP, SOFU1, STATH, TEX50, CFHR4, MX1, TRPC1, OR52B2, SPINK6, IL31RA, CXCL8, GLT6D1, ZC3HAV1, OR11H7, KLB, ASCL4,
NFIA, CYB5R2, PHEX, KCTD18, NTS, DNAH8, NPRL3, ZNF383, ZNF585B, NLRP8, OR4K5, CLEC1B, IGF1, COL10A1, SLC15A5, KRTAP5-10, SLCO1B3, PLAC8L1, TAS2R9, TNFSF13B, ANK2, AADACL2, IL32, VCL, TFEC,
SPACA7, LRRC74A, DEFB134, DEFA4, TMPRSS15, DUT-AS1, BPNT1, AKAP4, C1QTNF2, KRTAP22-2, DNPEP, OR8D4, TBC1D3G, TRIM29, SIAE, TAF11L14, DEFB103B, F2RL2, GRID2, HTATIP2, HGD, SLTM, TRPM8, PPIAL4E, GPR141,
UGT2B11, OR6S1, ZNF138, POLG2, FAM110A, TMIGD3, SOAT2, ZNF136, CWC27, FBN2, PSMA7, TBC1D3I, IL36G, RGS21, GPHRA, SP8, KLKB1, CYB5B, YIPF1, MRGPRX2, OR11H4, BCL2A1, LIPH, TPRX2, KIFAP3,
IL20RB, OR4C46, GPR87, MRPL37, DEFB125, CNDP2, CHD1L, CHAMP1, DMD, C1D, A4GNT, GBP7, TNFSF15, RBPJ, EPAS1, DDHD2, TRIM49, FCAR, PADI1, GTF2IRD1, DOP1A, ANKRD42, KIF20B, IMPACT, EFCAB3,
OR2AK2, CDH10, PTTG2, HSD17B13, LPXN, WBP2NL, GSTA3, SLC22A10, ADH6, SPDYE18, OR5K4, LINC02268, SELENOP, CXXC1, DAB2, CCL5, CHRNB1, OR6C3, ZNF22, APCS, OR5AS1, FCRLB, ADH7, CCDC172, HLA-DQB2,
DDI2, CD163, NDRG4, SMIM20, IL33, ZNF234, RNF182, PCDHA9, VGLL4, FMC1-LUC7L2, OR4F15, KRTAP20-1, STRADB, VN1R5, PNKD, MRAP2, PCDHB13, CARD16, ENAM, RNF141, PSKH2, P4HA3, CXCL9, ASB15, ZNF479,
ZNF705A, ABCC2, ACTR1B, OPN1MW3, GPR42, LELP1, CLEC2D, NLRP1, EMC10, SPATA2, ZNF24, FAM170A, SBSN, WFDC3, DNTTIP1, OR2T5, TSPY10, MYZAP, LRRC8C-DT, LCE7A, PRR5L, SPDL1, OR4K14, ITPKC, FAM81B,
TMEM17, IL21R, ROPN1B, ZNF512, MCM10, IL22RA2, PDK2, SPATA16, RAB2B, TUSC3, CLEC4M, OR52N1, DTNA, ORMDL3, OR51A4, POLR2M, GLYAT, GPATCH2L, GARIN1B, RPA3, ECM2, TAF11L7, AGAP6, KLRF1, CSRNP3,
UBE2E3, SNPH, CDADC1, SERPINB11, TOM1L1, RRN3, SH3YL1, POC1B-GALNT4, THSD4, OR6T1, GCSAML, SPINK5, CEACAM18, HSFY1, OR4E2, PPM1B, SPAG4, CDH15, TRHDE, NPRL2, KRTAP4-2, OR2M7, TSPAN6, NR5A2, LRTM3,
UTS2, CASD1, KLHL41, OR8U3, LRRC19, NIPSNAP3A, MYOCOS, PLEKHM2, NDUFA2, CIBAR1, CEP85L, NOL12, UGT2B15, DDX42, CLCA1, OR7G3, PNN, OR4C12, TRAPPC8, PLIN2, UMPS, PRSS23, SLC25A52, ZC2HC1A, FRS2,
PPEF2, FAM236C, FOXR2, NDUFA5, DCSTAMP, MOGAT3, SPATA19, CCDC198, ADAMTS13, GMNC, PRAMEF6, ANXA8L1, CAPN8, KLK2, VPS72, KIR2DL4, REXO2, SPATA7, TRIM49C, PIK3CG, SMIM35, ABCG1, IFNA2, PRAMEF4, PLPPR2,
GSTO2, PRAMEF26, MEP1B, SLC41A3, VWA5A, MAP4K2, PLA2G4B, OR8K1, VWA3A, CASP14, ANKRD22, SPNS1, ITIH2, RGS2, HTN3, LOC100996750, POMGNT1, CHI3L1, BCHE, BDNF, PATE3, SFTPB, TBATA, EQTN, TMPRSS11D,
BDKRB1, SLCO1B1, OOSP4B, OR2AE1, EIF5AL1, OR4A16, TMEM219, CDC73, SMCO3, OR4Q2, ETV2, KRTAP19-1, PGK2, ZNG1F, CAPZA2, COPS3, CFAP107, AADACL3, HAO1, SPACA4, CRYGA, CREB3L4, RNF11, SEMG2, AREG,
RPL4, NAPSA, TCN1, MFAP4, TAS2R42, SNX27, NLRP11, AMPD2, RBM33-DT, NEU2, STS, ZNF429, CHST11, CSF1, ATAD1, NAB1, NXPE2, H2BC12, H2AC12, TEX264, PNPLA8, PVRIG, GPR149, MTMR1, CYLC1,
SRRM5, CTAGE9, CTAGE6, PSMA6, HTR3E, LIPJ, ADIPOR2, PLVAP, OR13C9, MMP7, KCNJ15, H2BN1, KRT31, GIMAP1, GIMAP1-GIMAP5, HLA-G, OR10G2, SERTM1, OR6K3, TOMM40, CD180, SULT1C4, ANTXRL, H2BC4, TMEM209,
OR8K3, CNOT6, HSFX4, TRIM6-TRIM34, SCIMP, RIMBP2, BCO2, SCGB2A2, OR4D1, ERI1, KRT17, OR13C3, PCNX4, SNAP47, KRTAP19-3, ARHGEF10, SHBG, PMCH, OR2B6, GNG10, IL3, PRAMEF10, OR51I2, KRTAP19-8, SERP1,
ANKRD42-DT, SPDYE8, CACNA1D, CLSTN1, TAS2R13, VCF1, ARL4D, CABS1, NEK9, ZNF358, PTMS, MUL1, ALKBH7, GNE, NPNT, INSIG1, OR5I1, CXCR5, FAM184A, NAGK, TAF11L11, SPMIP11, TAC4, GALNT5, N4BP1,
OR1A1, HEPN1, SERPINA6, ZNF510, PLEKHM3, OR51E2, OR51C1, OR2F1, HLA-B, ZNF485, ZNF34, MYT1L, MIPEP, AGGF1, DEFB129, ETDB, PP2D1, FICD, GFRAL, OTUD6A, MAFF, PTP4A1, TAAR9, PRM3, FRMPD2,
PROCR, LY6G6F, KLHL8, GTF2E2, RNF128, TRIM22, COQ8B, ELMO2, ZNF17, RUNX2, TBC1D21, OR4M2B, FETUB, CSDE1, TMEM39B, UFC1, LRRC2, GOLGA6L25, CYP2S1, DUSP28, CLEC2A, TRAPPC3L, SNRNP48, OR8J3, MMP8,
VN1R2, ACKR4, HEATR6, BTNL3, FUT5, KRTAP22-1, SYNE2, TDO2, DEUP1, CHCHD2, SLC6A17, OR4F17, CLDN12, KRTAP9-9, MYH10, GCC1, OR9A4, LRRC28, SNORC, FUT2, SLC26A7, ZFAND3, LUM, AFF1, GNRH1,
TMPRSS7, SLC6A18, OR5M3, TINAG, ZNF366, SERPINA9, SPRR3, DYNLT3, DIPK2B, NOL6, OR5P2, DUT, OR2F2, SEMA4C, OR14K1, PBOV1, DNM3, BBX, TACC2, DIO2, PIN4, OR5AR1, NOX5, P2RY13, EPHB3,
MPEG1, CMC4, BAZ2A, TMC3, TNS4, GPRC5D, TTR, VEPH1, HPCA, OR6K6, SCGB1D4, CTR9, OR2L8, ASCC1, IL38, TAAR1, MS4A7, MS4A14, ZFP37, SLCO2B1, SPART, OR12D1, DEFB131A, DEFB116, SAMSN1,
MICALL1, IL1A, SLC16A7, PLAAT1, CD200R1, GPR15LG, CELA2B, SERTM2, OR52A5, OR4D9, MAPK13, LRRTM3, EDDM3B, OR13D1, TMA7B, IL9R, RELA, LYZL1, FDCSP, TRIM77, LILRB1, ADH1B, TRPC6, KRTAP5-4, ABCA13,
OR4F6, SEC61A1, STMN4, BSND, CFAP144, C3AR1, GARIN5A, SMIM29, PHC1, TAS2R38, RSL24D1, CCL8, NRXN1, MARVELD1, ELOVL5, HEPHL1, ATP7A, PGK1, CT83, TIPRL, ARRDC4, IRF2-DT, LTN1, CYLC2, CHEK2,
RND3, TMEM144, DCUN1D1, GARIN2, DGKB, TTLL7, OR10H3, ACTL7A, CGB2, OR2I1, FAM216B, TLR4, GIT2, DMBT1, RIMS1, PPM1A, PURB, TCEAL7, POLR1E, MAGEB5, LRRC31, PI3, CETP, OR1D5, SLITRK6,
HFE, YIPF6, TTBK1, RTL1, OGT, RHOJ, YTHDC2, CYP2A13, AASDHPPT, HECA, CPE, PPIAL4G, PPIAL4H, ADCK5, ZNF112, TRIM23, TAS2R31, FGF7, PFKFB2, STARD5, GFRA1, PI15, SLC46A1, MTMR9, ZPLD1,
OR13A1, SLC44A5, RASL10B, IGFL1, ITGA10, SLC9A4, OR5AK2, HAPLN1, MAGEB6B, COLQ, ATP10B, OR2T7, C4BPA, REELD1, KRTAP21-3, ZNRF4, NDNF, PDHX, KDM6A, KRT32, CDC42EP1, SNTN, IFNA6, ADAMDEC1, TMEM156,
CEP70, ODF1, PRDX4, PNLIPRP1, PPAN-P2RY11, KTN1, TLR8, KRTAP21-2, TRIM49B, VTA1, NUP133, DEFB114, GALP, ZBED3, ABCF3, OR2L3, TRIM64C, HPS5, PRIM2, ATG13, PCDHGA5, TEKT5, CYP4Z1, TTC39C, KLHDC8B,
SERPINA2, FRMD4A, WDR13, RNF138, ISX, SIRPG, UGT2B10, ISLR, SLC19A1, ACR, CNN1, CD200R1L, COL4A2, CSF2RB, GJA9, KCNV2, HMOX2, THUMPD3, SRGAP2, BRCA2, DISP1, EIF3I, CRISP2, FLRT3, KCNF1,
OR2T4, SLC9B1, ATP2C1, OR2M3, FBXW10, TAS2R4, CASP12, INPP1, ANKS4B, DUSP12, KRTAP4-9, ACVRL1, ZFP42, CLK4, TM2D1, LGALS7B, OSTN, ZXDB, TTK, GABARAPL1, SNAPC5, IKZF3, OR6C70, STK4, IFI44,
IFT88, PPIAL4D, WDR64, EIF3F, TAF11L3, AOC2, NAA15, SCN1A, GPHB5, SPANXN1, DRC11L, TBC1D26, DAW1, CYP2D7, CRTAM, GABPB2, CDC42SE1, OR2H2, ITIH4, DCAF11, SQOR, AQP12A, FANCL, LRRN4CL, HOXC10,
NANOS2, LDHD, BMP10, OR5B21, FAM90A1, OR6M1, IFNA7, GPD2, TXNDC8, BPIFA3, H1-7, SAXO5, IL13RA2, TAAR6, IFNA13, PLG, IGFN1, OR4C5, OR2D2, PLPP6, TMPRSS11B, ZNF286A, DNASE2B, OR4C6, DKK2,
SPAM1, DNAH1, AKR1E2, HLA-A, ZNF581, ZNF580, SPMIP2, FEZ2, ITGB5, CCR8, TRIM58, CCN4, PARP4, ST18, GPC6, ABLIM3, SEPTIN2, CASP1, RPP21, SERPINB7, IFIT1B, MAGEB2, ASXL1, XPOT, IGFL2,
TTLL10, HSD17B11, CPA5, MAP1LC3C, KRTAP9-1, THAP5, INSL5, IL36B, HOXA2, TMSB15C, HTR3B, KRTAP2-2, OLR1, OR1L4, ARL13A, DNAJC12, CRISP3, EGFL6, APPL2, ULBP1, EYA4, TAL2, ITGA2B, ZNF678, H2BC13,
CSPG5, VRK2, ERMP1, DNAJC6, ATP5PB, SLC38A3, TBCA, NEIL1, KRTAP10-11, PLB1, OR52I1, IL1RAP, COL28A1, OR5AP2, COBLL1, KLRC3, TPSB2, PATE2, HSD3B1, THAP3, SLC6A13, BNIP3L, GOLGA8Q, RETN, HRH4,
PAEP, ZNF630, OR4K1, PCDHB6, C1QB, UBE2NL, BET1, PCDHB2, RBM10, DOK1, GABRR3, RPN2, API5, UBASH3A, GJB3, ATAD5, TSC22D2, OR2J2, SCOC, TCEAL6, CSRP3, CCL23, ARMCX5, HERC6, HMBOX1,
TRMU, CD109, CLDN18, VKORC1L1, TNFSF11, PCDHB1, OR11H6, CCDC70, PTH1R, ASPSCR1, IL7R, NHLH2, TRIM55, DRD3, ZNF562, TMEM39A, DEFB135, CHRNB3, OR9H1, OR1Q1, DEFB112, SYT9, ROBO4, RRP15, ST6GALNAC5,
LIPK, IL26, GJA1, TEX36, OR4D2, CYP7A1, FUBP3, SMAD4, SEC23B, R3HCC1L, WBP1L, SLC25A15, IGLL5, INTS8, POLR1H, CEACAM16, CBY2, OR51Q1, ZFP91, CTSW, LETM2, CRADD, LCE6A, APOL6, OPN4,
OPN3, MALRD1, LMOD2, PCDHA4, CDKN1B, IL24, SLC2A9, TBC1D3K, ZC2HC1C, NPIPA5, CHRNA6, MAN2B1, WDR83, COA6, PSMC2, RUBCN, OR8J1, EFNA1, SNX15, NFILZ, TNFRSF11B, MROH7, TTC24, CACHD1, ZNF831,
GYPB, GKN1, ACTN2, FAM24A, USP43, PCDHGC5, ZNF226, PRR32, CHMP5, RAB11A, OR11H1, OR11H12, PRR23D2, AGXT, TVP23B, NOLC1, LHFPL2, B9D2, OR10H4, OR10AC1, STX11, CAMK4, SKA3, P2RX3, OR10G7,
COX15, ZKSCAN2, MRFAP1L2, GBA3, SULT1E1, ROGDI, OSBPL2, IQCJ, LILRA5, LY9, PINX1, OR10K1, OR6Q1, HHIPL2, TNF, SYNPO2L, CUBN, PRPF19, PTPMT1, ARHGAP19, GZMA, C1QTNF1, FXYD2, PLA2G4E, BCS1L,
KCNRG, FSHB, PRDM9, CYP2A6, SLU7, GP6, DCBLD1, SNX24, IL12RB2, EPX, SLC7A8, RLF, GCLC, TDRD3, LYST, SRD5A3, KHDC1L, GYPC, IFI44L, OR2B8, STEAP1B, SP2, OR10X1, ASTL, ANO5,
PCDH10, SPEM3, SSU72L5, LGALS14, SIGLEC12, MSTN, MINDY4B, SPANXA2, CSNK2A3, OR4X2, DMRTA1, CD300LB, ACSF3, TMEM92, MAGEB6, SPDYA, LIN28B, SLC25A36, FAR1, GNA15, IRAG2, OTOL1, ZNF473, SLC22A14, ZC3H3,
CHMP4B, ZNF217, OR51E1, MSANTD3, FABP9, FMNL1, FCRLA, BTBD19, CIROP, SPATA31G1, CD1E, PCBP2, OR4C16, H3-5, TCEAL2, INTS9, PCSK1, KRTAP1-4, BTNL2, GSG1, OOSP4A, SPATA31D4, SPATA31D3, SPINK13, PSG8,
TRIM69, TNMD, APOBEC2, CMSS1, OR5B3, LRIT2, PGC, RPL18, GAGE12B, CLEC6A, DHFR2, MOCOS, FCRL6, MEPE, SIGLEC11, UGT3A1, ZNF2, TGFBR1, OR4D10, PLEKHG7, UGT2A1, ATP13A3, KCNJ1, FREY1, S100A2,
TNFAIP6, NUDT19, MYO1H, ARF4, TMEM207, TAFA2, CRHBP, GOLGA6L22, EFCAB13, BLVRA, OR5AL1, OR2G3, GPSM3, PSMC1, ANKDD1B, HNRNPA1L3, SLC1A4, ZNF3, IVL, PPP2R2B, NUP155, AMY2B, RRAS2, GSTA5, LZTS1,
OR14J1, SPATS2, NTNG2, TUBGCP5, DCAF8L2, CD207, MSANTD3-TMEFF1, SLC25A42, MS4A5, SCN8A, GPR88, HDHD2, MAGEL2, LSG1, AWAT1, NEDD8-MDP1, PMM2, ALAS2, ADGRE2, OTULIN-DT, NCAN, MYSM1, CASP8, PROC, MGP,
PIK3R6, SDR42E2, ACSS3, BUB1, PRKAR1A, SIRT4, MRPS16, PTS, C1QTNF9, HERPUD2, NOC3L, ZNF891, ZNF10, RNASEL, OR1D2, DPRX, RNASE9, IFITM2, FGF13, PAPPA, SRPK2, OR5T3, DEFB131B, P4HA2, ZSCAN9,
CDH18, TRPS1, ESD, COX7A2, WDR26, SNRNP35, OSBPL6, NQO2, H3-3A, SFRP4, SDCBP2, H2BC15, CHIA, SLC10A5, GNG8, TMEM81, SLC35B1, ODAPH, SCG5, ZNF548, CAPN13, GC, NBDY, SH2D2A, IDO2,
SNX13, OR52N5, MAGEB3, CNTLN, ZBTB10, IGFLR1, OR2T10, SMR3A, SLC28A2, DPH3, KRTAP6-2, OR6C1, CLIC5, KRTAP9-6, SAP30, AARD, OR51B2, CECR2, TM4SF1, IFNE, USP30, KRTAP9-8, CAV2, GDAP1L1, ARHGEF33,
KIR2DS4, MICAL2, OTOA, NOXRED1, CHIC1, SLC39A8, MACC1, KIR3DL1, SPAG11A, KRTAP9-4, NOTCH2, TNFSF14, GMPR2, SORBS2, ZNF397, OR52E4, FLCN, SH2D1B, BCR, EBLN2, SCGB2A1, REG3A, OR4S2, NPS, REG1A,
USP50, XG, BBS2, KCNJ2, SRP68, KDM1B, TPMT, ATP6V1E1, METAP2, BAAT, PZP, SLC9C2, BRIP1, PGAP3, SIK2, OR51F2, ZP4, LAMC2, TCHH, SRI, IL2RB, PCDHGA11, GPNMB, OCM2, RHOBTB2,
TTC12, C4BPB, TRAK2, FCRL4, CER1, ATP6V1G3, SEPTIN14, PCDHGA7, CEMIP2, LY6G6F-LY6G6D, KCNA2, LRP5, NECTIN4, CLEC7A, NAPG, PBX1, TTC23, CBLN2, NME2, GRM1, STRA6, HTN1, TAS2R10, CAPN2, OR4N5,
PSORS1C1, CD68, SPTLC3, GATB, LILRB4, LMNTD1, MYRFL, HLA-DOB, CPA6, HLA-E, PDE8B, CRNN, WFDC9, GIMAP6, TRIM40, CRYAB, NMS, MAP1LC3A, NXF1, SNRPA, LALBA, GABRA2, SEMA6D, KRTAP10-7, NBPF19,
APOH, OR6P1, TES, EIF4A2, IDS, PMP2, CCL15, VCX, HLA-DQA1, ANGPT1, VPS8, SAMD7, CENPI, CDK7, TREML4, GBP5, SLAMF8, IFNK, RASSF6, YJU2B, DNASE1L3, FMO1, FBXO28, RPS27L, OR6C76,
RNF223, LGSN, ZNF567, ITM2B, LILRA6, SRP72, ZBBX, SULT4A1, EPGN, ANXA1, ZNF713, PPP2R3B, STX12, ARSI, SLC41A2, DXO, DUSP16, ADNP2, LPAR6, NME1-NME2, SLC9A1, PRRG4, TEDDM1, ISG15, H2AB2,
PIGA, UGGT2, STEEP1, CAPN11, FAM151A, ABCE1, FFAR3, TBC1D25, GREM2, CD69, SYNGR1, KCNK18, CSF1R, CPNE8, CCM2, OR8I2, KRT16, CCIN, BCCIP, MTRF1L, TCP11, OR7D2, CARD6, TAS2R8, CST9L,
SPTBN5, COQ8A, SEC24C, OR2A7, TAF11L6, SARAF, NEO1, GJB4, ATF5, CCDC179, ISY1-RAB43, CDC5L, ZNF334, PCNP, CENPS-CORT, RAB3GAP1, RALA, GPR3, TYRO3, KRT33B, MTMR2, CFAP44, RBM14-RBM4, DMKN, ARG2,
PCSK6, CNTNAP3B, KRTAP21-1, TECPR2, CINP, AKAP12, CDK11A, SLC35F4, MIURF, SCHIP1, ZNF582, POPDC2, NAGPA, MAGOHB, HNRNPCL4, PLCXD2, CDC14C, ATP6V0D2, EXOSC8, TMEM106C, DEPDC5, P2RX7, CLEC4E, DYNLT4, PXYLP1,
SCN3B, GALNT12, OR1L3, GRXCR1, DCAF15, LGALS16, SLC38A8, TRAK1, TOX4, ARHGEF10L, NMBR, OR5D14, KIRREL2, OCIAD1, ZFHX3, EMC7, KNL1, RD3L, DEFB110, FEN1, N4BP3, ZNF501, PPT2, H3C13, ATXN7L3B,
CIMIP7, GIMAP5, ARTN, ATP1A4, CDKL1, ZRANB1, LSMEM1, FGF1, KRTAP6-3, KCTD4, FTSJ1, TSSK1B, MICAL3, SLC49A4, OR4L1, PCDHB15, NUF2, ARID1B, IBSP, SIDT1, TSHB, FAXC, DEFB128, HBD, SENP8,
SLC28A1, THBS2, SLC17A6, MTHFD2L, CCDC47, HAUS5, METTL22, BNIP5, MRPL55, STX7, PTX3, AFM, ARL6, OR10J5, CIPC, ARL14EPL, SDC2, MIDEAS, OR2J3, CCL3L3, CEACAM21, SPATA46, ZNF484, SARM1, AIG1,
HBS1L, OR51S1, NDUFS5, RHEBL1, KIF18A, METTL15, FCER1A, SPDYE1, RTL6, GJC3, ITGA6, CFTR, OR4C45, TMEM178A, ATP6V1C2, CD83, CPNE6, CSNK1G2, APEX1, MKS1, ICOS, MUC7, ZNF157, CCER2, TMEM260,
SPATA45, SEC14L2, CCL3, NCKAP1L, KBTBD2, EEF1AKMT3, ZNF623, OR4C13, TSC1, OR11G2, STK32C, ADAM20, CLIP4, NFKBIL1, TMEM272, SLC25A41, OR52E5, VAMP7, SPAG5, CFH, CSTA, NIPAL4, OR9Q1, ARGFX, CD200,
SFT2D3, WDPCP, RFLNB, CADPS, KRTAP10-12, PALM3, DEFB105B, SLC17A2, HINT3, DDX47, IGSF8, HECTD2, TDRD5, SYP, ZNF735, GJD3, HYLS1, CDK14, OR52N4, KIF5A, NIPSNAP3B, DEFA1B, DEFA1, RFPL4B, PLPPR4,
CENPK, PPWD1, TET2, PLPP7, DCDC2B, MPIG6B, LAMA4, TSPAN32, CD7, FAM209B, PLEK, CTSG, GDNF, CFAP77, OR6A2, AP1AR, LRRC72, LIPC, FAM110B, UGT1A8, ZNF660, CIB3, TARM1, REG1B, RESP18,
CREB5, WDR17, ARMCX1, TAS2R30, ZSCAN26, DBF4B, TAF11L13, PRPF38B, DEFA3, MUC21, WWTR1, IFNA16, STX19, OR6C75, ZNF33B, SLC24A5, IL19, OR5H6, PCDHA13, TET1, METTL25B, FDXACB1, DTD1, UBE2S, CEP350,
GPR15, THOC1, AHCYL1, PTN, CCDC148, UBE2D1, ITIH6, ANKAR, IFIT3, GTSF1L, MPV17, GUCA1ANB-GUCA1A, CSNK1G3, KIR3DL3, GAPDHS, ISCU, PCDHA7, KRTAP20-4, DHRS9, NOBOX, WDR70, TSSK2, GPR119, ZNF726, SNRPE,
CTTN, SLAIN2, TRIM59, MINPP1, RPL26L1, CHRNB4, SPSB2, DQX1, RAB6D, TMPRSS11F, RANBP17, ASB2, CMTR2, OR2L2, CFHR3, CEP126, TAGLN3, STAM, ZNHIT1, PWP1, TMEM125, ZNF184, PPP1R37, PCDHA8, ZNF354A,
MCHR1, IDNK, ARSG, PCED1B, PTPRU, PPP1R15A, GNPDA1, RAB33B, ACP2, KRTAP19-6, CCDC200, CRX, PDPK1, PBLD, CASC3, SMIM31, OR4N4, OR4N4C, OR8G3, PCDHGB1, HPR, SOSTDC1, RFX2, TBL1X, TDRD15,
SNX1, CIAO2A, CCDC88B, MNDA, ALG10B, MDFIC, RANBP6, GLIPR1, FGL2, MTTP, IFTAP, ATAD3B, SPAAR, OR8B3, SART3, PDE4A, PPP2CA, ATF4, CARD14, MOV10L1, HMGXB3, RANBP3L, PJA1, KCTD6, EHBP1,
EPHX4, OVCH2, OR10V1, NEK1, CPLX4, C5AR1, TRIM45, EID3, CDK15, LUZP1, B3GNT4, CCR3, ABI1, VGLL1, CASQ1, LMNB1, PPP1CB, CDK10, CXCL17, OR7D4, RAD17, GLYATL1, GOLGA6L4, SLC35C1, RAD23A,
SLF2, NLRP2B, CBLL1, BSN, FAIM, DOP1B, CCL26, REPIN1, FDPS, CPNE1, HEMGN, TMEM67, PILRA, ZNF426, ZNF514, APOD, ATAT1, CACNA1C, CKLF, TK2, CPM, UNC80, PKNOX2, RGS7BP, GTF2H2C,
NCOA1, KLRC4-KLRK1, ZNF549, IL2, PANX3, BCAS2, WASH8P, ECRG4, CUL1, NMUR2, DSG3, CDK16, FKBP2, NLRC4, SLFNL1, ABCC1, SLC2A11, LRRC37A3, OR5AU1, LEAP2, ST3GAL3, ATPAF1, FMR1NB, EFCAB6, CLCN3,
CAMSAP2, SIGLEC7, GOLGA6D, GOLGA6B, GPR25, ZNF233, ASZ1, SPDYE2, SLC22A24, RALY, OR6B3, REG4, MRAS, MAP3K20, ERBIN, CA5A, DRAXIN, ZNF160, VSTM1, SLC35B3, NFKBID, EXOG, P2RY10, SLFN14, SLC35F6,
CENPA, CLEC19A, SULT1A2, LARP6, FCMR, CES5A, PPDPFL, HIVEP2, MCCC1, ZC3H11B, UBQLNL, SDAD1, PCYOX1, ZFC3H1, SLC35A5, TNFRSF13B, NBR1, DNAJB8, XIRP2, CEP295NL, LRRC37A2, TREML2, CALHM1, RNF112, MKRN2OS,
BICDL1, SPDYE2B, ANKRD30B, CATSPERT, RBL1, ABCA9, NPY5R, LCE3B, ANKRD61, PPP1R10, AGXT2, NEDD9, ARHGAP33, PCDHB8, OR56A4, ZEB1, SERPINB8, OR8B2, OR2AP1, PFKM, ZNF770, FAM107B, SCN1B, MRPL57, LY75-CD302,
DYSF, ORC3, STEAP2, KCTD5, OR8K5, PLEKHB2, SCML1, CCND3, NHERF4, KRTAP12-2, TM9SF4, ADRA1A, ULBP2, SENP5, GTF2H4, ZNF229, OR52R1, HOXB5, GPR35, OR1N1, OR1N2, ITPR3, IFI27L2, GKN2, PAFAH1B1,
LCOR, CDY1, CD101, OR56A1, YARS2, VPS25, MAP1B, PCDHGA12, AHI1, LTBP1, OR5A2, MMP3, TSR2, L3MBTL3, LGALS12, PER1, NR2E3, KANSL1L, LY6D, SIGLEC16, TNNC1, NUP107, TBX10, SERINC3, ABCA12,
OR6K2, OR10G9, PTOV1, KRT79, MEIS1, ASAH2, FAM180A, ZNF300, PYHIN1, OR7A5, GPX2, LRRC43, SPANXB1, PARD6A, GHRL, TRAFD1, TEX35, TAS2R46, AP1M1, KRT84, POLR2J3, CD79A, AKR1D1, FKBP15, HVCN1,
PTPN4, CEACAM1, GRAMD4, GPCPD1, TJAP1, ANKRD37, MAST2, WDR7, SGSM3, ARHGEF9, CYTH4, OR4B1, P2RY8, CCNB1IP1, MIDN, XAGE2, DHDDS, CDCA3, CLRN3, SMIM30, SPINT1, BABAM2, FUT3, BDKRB2, METTL1,
PFDN4, TFAP2B, ESAM, PDZD9, GIPC3, PDPR, TGM3, AMT, SGCD, GOLGA1, CLEC18B, TSLIG3A, TRUB1, ACSL6, DHX36, ADNP, RNF151, EREG, VKORC1, POGLUT1, ARMC12, SPCS1, SPRR1A, SULT2A1, ZDHHC7,
IFNA5, LRRC66, PRAMEF8, NPIPA2, DUSP22, OR1S2, RCAN1, DPP6, UBQLN3, BUB1B-PAK6, HMGB4, DEFB109B, IAPP, OR5T2, DRP2, NR1I2, POLR1D, LY86, CRNKL1, NUDT15, SUCLA2, RPS21, LYG1, CCDC91, CTAGE1,
IFNL2, GPRIN1, PLXNA1, KLF9, ACSM4, RBM28, EIF2S3B, DPPA2, TNIP3, SULT1B1, SEMA3C, PORCN, SPATA31A7, SPATA31A5, SPATA31A6, PACS2, GPATCH3, INTS7, DTL, SLC16A12, KCNAB1, GALR3, IFNA21, ADAMTS6, HPS6,
ARL6IP1, FZD6, CCDC141, IL3RA, MXD3, NDUFB7, GOLGA8T, GOLGA8N, GOLGA8J, CATSPER1, GSTP1, KRTAP3-1, BZW1, CROCC, HBG1, PLEKHO2, SLC25A26, UBAP1, ODF2, NEDD8, AHR, GRHL3, GORAB, ZDBF2, VAV1,
OR10R2, SBF2, GPR107, CSNK1E, GALNT11, OR51G1, TMC1, GRIA1, NFKBIE, CLDN2, DUXB, PPP1R3A, KRTAP1-5, LRRK2, GARIN5B, SLC2A14, KCNV1, RGSL1, TNP1, MRPL54, OR6C65, MTG1, CMTM8, CDX4, TNFSF8,
PCDHB11, EIF4EBP3, RWDD2A, IQCF2, ZNF614, DOK5, PPFIA1, SKAP2, GDI2, SLC38A4, SLC10A6, ZFYVE26, TRIM39, HRNR, SLC17A3, FAAH2, CFAP65, MINDY1, PRUNE1, MGAT5, TACO1, LSP1, OR52I2, KRTAP12-1, STK31,
PRMT9, FCGR1A, TRIM43, RPL39L, CIMAP1A, PIWIL2, ZNF554, AKR1C2, GRK3, DCTN6, DNAJB9, TRAF1, OR4A5, SH3GL2, FOSB, ZNF511, CD209, TMOD1, SPATA12, MRC1, AGFG1, MYL1, CTXN3, GPX5, CFAP161,
NAT10, GBP2, PCCB, PALLD, CAPZA1, SULT1C3, COX7B2, OR51G2, SCRG1, RBBP6, ASB16, XPC, RNF220, PRAMEF14, PRAMEF13, SEM1, PLOD1, SGCA, SCGB1D1, ACCSL, BIRC3, SLC36A2, ZC3H18, OR6N1, KRT26,
PAPOLG, SPINK7, PPIP5K2, CDCA7, SMIM5, PHOX2B, DYNC1I1, ATL1, PIK3C2G, MAP4K5, PRB4, P2RY2, RARB, BTG4, RNF10, LGALS9C, TCEAL1, MUC20, COLEC10, TRIOBP, SEPHS2, KCNK2, FAM236A, SYT14, RAPH1,
CA6, EVPLL, CDRT15L2, LDHA, PEF1, SGCG, TEK, PLGLB2, OR4F3, ASGR2, CHST7, RTBDN, HHLA2, EDC3, IL33R, IL18R1, MRPS17, H2BC18, GPRC6A, CCR6, SASH3, TMPRSS11A, FEM1B, FSD2, CDH5

Gene list: JUND
jun D proto-oncogene. The protein encoded by this intronless gene is a member of the JUN family, and a functional component of the AP1 transcription factor complex. This protein has been proposed to protect cells from p53-dependent senescence and apoptosis. Alternative translation initiation site usage results in the production of different isoforms (PMID:12105216). [provided by RefSeq, Nov 2013] (NCBI Entrez Gene Database, 3727)
Link: https://ncbi.nlm.nih.gov/gene/3727
